Gene set: PC(18:4(6Z,9Z,12Z,15Z)/18:2(9Z,12Z))
Species: Homo sapiens
Database: Harmonizome dataset HMDB Metabolites of Enzymes
Link: http://www.hmdb.ca/metabolites/HMDB08237
Set type: metabolite
Association: protein-metabolite associations by manual literature curation
Measurement: association by literature curation

Genes (77):
ABCB4, APOA5, ARFGAP1, ATP10A, ATP10B, ATP10D, ATP11A, ATP11B, ATP11C, ATP8A1, ATP8A2, ATP8B1, ATP8B2, ATP8B3, ATP8B4, ATP9A, BDH1, CEPT1, CHKA, CHPT1, CLC, LCAT, LPCAT1, LPCAT2, LPCAT3,
LRAT, LYPLA1, LYPLA2, MOGAT2, PCTP, PCYT1A, PCYT1B, PEBP1, PEBP4, PEMT, PITPNA, PITPNB, PITPNM1, PITPNM2, PITPNM3, PLA2G10, PLA2G12A, PLA2G12B, PLA2G15, PLA2G1B, PLA2G2A, PLA2G2C, PLA2G2D, PLA2G2E, PLA2G2F,
PLA2G3, PLA2G4A, PLA2G4B, PLA2G4C, PLA2G4D, PLA2G4E, PLA2G4F, PLA2G5, PLA2G6, PLB1, PLCD3, PLD1, PLD2, PLD3, PLD4, PLD6, PLSCR1, PLSCR2, PLSCR3, PLSCR4, PLSCR5, PLTP, PNPLA6, PTDSS1, SCGB1A1,
SGMS1, SGMS2
